Endothelial cells, Muller glia
Gallus gallus, singleCellBase

Subtypes: Vascular/endothelial cells
Papers: Gene regulatory networks controlling vertebrate retinal regeneration
Tissue: Muller glia

Markers, PMID 33004674 (4):
CD34 CDH5 TEK TIE1
